GO term: synaptic cleft
Species: Gallus gallus
Database: Gene Ontology annotations
Description: The narrow gap that separates the presynaptic and postsynaptic membranes, into which neurotransmitter is released.
Identifier: GO:0043083
Parent terms: is a cellular anatomical structure; part of extracellular region
Aspect: cellular component
Evidence codes: IBA biological aspect of ancestor; IDA direct assay; IEA electronic annotation

Genes annotated directly (9):
- PRNP (prion protein): located in, IDA (part of obsolete neuromuscular junction; part of latissimus dorsi muscle) PMID:7559763
- ADGRB3 (adhesion G protein-coupled receptor B3): is active in, IBA | located in, IEA
- C1QTNF3 (C1q and TNF related 3): is active in, IBA
- EGFLAM (EGF like, fibronectin type III and laminin G domains): located in, IEA
- C22orf39 (chromosome 22 open reading frame 39): located in, IEA
- C1QL1 (complement C1q like 1): is active in, IBA | located in, IEA
- PRSS12 (serine protease 12): located in, IEA
- CDH8 (cadherin 8): is active in, IBA | located in, IEA
- A0A8V0ZX27: is active in, IBA

Genes annotated directly: is active in, IBA; IEA (5):
C1QL2 C1QL3 CBLN1 CBLN2 CBLN3

Genes annotated directly: is active in, IEA (6):
- LAMA2 (laminin subunit alpha 2)
- NXPH1 (neurexophilin 1)
- LAMA5 (laminin subunit alpha 5)
- LAMA4 (laminin subunit alpha 4)
- LGI1 (leucine rich glioma inactivated 1)
- LRIT1 (leucine rich repeat, Ig-like and transmembrane domains 1)
